# MutLalpha complex

Organism: Schizosaccharomyces pombe
Source: Gene Ontology annotations
Aspect: cellular component
Evidence codes: IBA biological aspect of ancestor

A heterodimer involved in the recognition of base-base and small insertion/deletion mismatches. In human the complex consists of two subunits, MLH1 and PMS2.

Genes annotated directly (2):
- mlh1 (MutL family protein Mlh1): part of, IBA
- pms1 (MutL family mismatch-repair protein Pms1): part of, IBA

Identifier: GO:0032389
Synonyms: MLH1/PMS2 complex; MutL-alpha complex
Parent terms: is a mismatch repair complex; is a nuclear protein-containing complex
